Retinal macular dystrophy type 2
Homo sapiens, Orphanet rare diseases and associated genes

Retinal macular dystrophy type 2 is a rare, genetic macular dystrophy disorder characterized by slowly progressive ''bull's eye'' maculopathy associated, in most cases, with mild decrease in visual acuity and central scotomata. Usually, only the central retina is involved, however some cases of more widespread rod and cone anomalies have been reported. Rare additional features include empty sella turcica, impaired olfaction, renal infections, hematuria and recurrent miscarriages.

Identifier: ORPHA:319640
Parent terms: is a Rare genetic isolated progressive predominantly macular disorder; is a Rare isolated progressive predominantly macular disorder

Associated genes (1):
- PROM1 (prominin 1): disease-causing germline mutation(s), PMID:20393116
